EBF1 (Homo sapiens): relations recorded in MSigDB transcription factor motif sets

EBF1 has its expression controlled by ATF2; CREB1; FOXM1; FOXN1; FOXO4; GATA4; GFI1; IRF1; JUN; MAZ; MECOM; MEF2A; NFE2L1; PAX2; PAX4; POU2F1; REL; RELA; RREB1; SMAD3; SOX5; SOX9; SPZ1; SRY; TCF3.
EBF1 has its expression controlled by VDR; ZEB1.